Organism: Homo sapiens
Source: Alliance of Genome Resources disease annotations
Evidence codes: IAGP association of genotype and phenotype

Associated genes (1):
- PSMB4 (proteasome 20S subunit beta 4): implicated, IAGP

Disease: proteosome-associated autoinflammatory syndrome 3
An autosomal recessive syndrome with onset in early infancy. Affected individuals present with nodular dermatitis, recurrent fever, myositis, panniculitis-induced lipodystrophy, lymphadenopathy, and dysregulation of the immune response, particularly associated with abnormal type I interferon-induced gene expression patterns. (OMIM)
Identifier: DOID:0060916
Synonyms: PRAAS3; proteosome-associated autoinflammatory syndrome 3, digenic; PSMB4-RELATED CONDITION
Parent terms: is a autosomal recessive disease; is a proteasome-associated autoinflammatory syndrome; is a digenic disease
